Bombyx mori: curated Gene Ontology annotations
Source: UniProt-GOA
Evidence codes: EXP inferred from experiment; IC inferred by curator; IDA direct assay; IEP expression pattern; IGI genetic interaction; IMP mutant phenotype; IPI physical interaction; ISS sequence or structural similarity; ND no data; RCA reviewed computational analysis; TAS traceable author statement

L-serine catabolic process (biological process, GO:0006565)
- 692975 (Serine hydroxymethyltransferase): involved in, IDA PMID:31298425

Mo-molybdopterin cofactor biosynthetic process (biological process, GO:0006777)
- mal (Molybdenum cofactor sulfurase): involved in, ISS

RNA methylation (biological process, GO:0001510)
- H9JDT2 (Small RNA 2'-O-methyltransferase): involved in, IMP PMID:26919431

activation of innate immune response (biological process, GO:0002218)
- BmMBP (C-type lectin domain-containing protein): involved in, IDA PMID:16982897
- O97363 (C-type lectin domain-containing protein): involved in, IDA PMID:9310381

antibacterial innate immune response (biological process, GO:0140367)
- O97363: involved in, IDA in interaction with taxon 316407 PMID:9310381

autophagosome assembly (biological process, GO:0000045)
- Atg1c (Protein kinase domain-containing protein): involved in, IMP PMID:36493962

biological_process (biological process, GO:0008150)
- P82212 (Unknown protein 14 from 2D-PAGE): involved in, ND
- P82210 (Myosin heavy chain, muscle): involved in, ND
- P82222 (Unknown protein 24 from 2D-PAGE): involved in, ND
- crt (Calreticulin): involved in, ND
- Q1HPS0 (Myosin regulatory light chain 2): involved in, ND
- P82221 (Unknown protein 23 from 2D-PAGE): involved in, ND
- EN03 (Chitinase-like protein EN03): involved in, ND
- P82207 (Unknown protein 9 from 2D-page): involved in, ND
- Tpi (Triosephosphate isomerase): involved in, ND
- tef2 (Translation elongation factor 2): involved in, ND
- P82217 (Unknown protein 19 from 2D-PAGE): involved in, ND
- Q1HPU0 (Tropomyosin-1): involved in, ND
- P82218 (Unknown protein 20 from 2D-PAGE): involved in, ND
- RpS14 (Small ribosomal subunit protein uS11): involved in, ND
- P82202 (Unknown protein 4 from 2D-page): involved in, ND
- Q1HPL8 (NADH dehydrogenase [ubiquinone] 1 beta subcomplex subunit 10): involved in, ND
- Q1HPQ0 (Tropomyosin-2): involved in, ND
- P82206 (Unknown protein 8 from 2D-page): involved in, ND
- P82208 (Unknown protein 10 from 2D-page): involved in, ND
- P82219 (Unknown protein 21 from 2D-PAGE): involved in, ND

body fluid secretion (biological process, GO:0007589)
- dh45 (Diuretic hormone 45): involved in, ISS
- dh41 (Diuretic hormone 41): involved in, ISS

cGAS/STING signaling pathway (biological process, GO:0140896)
- A7BJ65 (RHD domain-containing protein): involved in, IDA PMID:38969190; involved in, IDA PMID:29875158
- 101740268 (STING ligand-binding domain-containing protein): involved in, IMP PMID:29875158; involved in, IDA PMID:38969190
- bm-dredd (Initiator caspase dredd): involved in, IDA PMID:29875158

cell division (biological process, GO:0051301)
- VPS4 (Vacuolar protein sorting-associated protein 4): involved in, ISS

cell surface pattern recognition receptor signaling pathway (biological process, GO:0002752)
- Q9NL89 (Beta-1,3-glucan-binding protein): involved in, IDA PMID:10671539; involved in, IMP PMID:19561300

chitin catabolic process (biological process, GO:0006032)
- P49010 (Chitooligosaccharidolytic beta-N-acetylglucosaminidase): involved in, IDA PMID:7766021

chorion-containing eggshell formation (biological process, GO:0007304)
- ErB.4 (Chorion class B protein ERB4): involved in, IDA PMID:6572954

cytoplasmic translation (biological process, GO:0002181)
- RpS28 (Small ribosomal subunit protein eS28): involved in, ISS
- RpS29 (Small ribosomal subunit protein uS14): involved in, ISS

defense response (biological process, GO:0006952)
- Q27451 (Phenoloxidase subunit 1): involved in, TAS PMID:7644494
- Q27452 (Phenoloxidase subunit 2): involved in, TAS PMID:7644494

defense response to protozoan (biological process, GO:0042832)
- Q008X1 (Putative defense protein): involved in, ISS

detection of bacterial lipoprotein (biological process, GO:0042494)
- O97363: involved in, IDA PMID:9310381

detection of chemical stimulus involved in sensory perception of sweet taste (biological process, GO:0001582)
- Gr9 (Gustatory receptor): involved in, TAS PMID:36209821

detection of lipoteichoic acid (biological process, GO:0070392)
- BmMBP: involved in, IDA PMID:16982897

detection of peptidoglycan (biological process, GO:0032499)
- BmMBP: involved in, IDA PMID:16982897

detection of yeast (biological process, GO:0001879)
- BmMBP: involved in, IDA PMID:16982897

diadenosine tetraphosphate biosynthetic process (biological process, GO:0015966)
- GlyRS (Glycine--tRNA ligase): involved in, ISS

fatty acid biosynthetic process (biological process, GO:0006633)
- desat1 ((11Z)-hexadec-11-enoyl-CoA conjugase): involved in, IDA PMID:15173596

female sex determination (biological process, GO:0030237)
- Siwi (Piwi-like protein Siwi): involved in, IMP PMID:29474354
- Fem piRNA (Bombyx mori (domestic silkworm) Fem piRNA): involved in, IMP PMID:24828047

glycine biosynthetic process (biological process, GO:0006545)
- 692975: involved in, IDA PMID:31298425

instar larval development (biological process, GO:0002168)
- P82003 (Prothoracicostatic peptide): involved in, IDA PMID:10531308
- PNPO (Pyridoxine/pyridoxamine 5'-phosphate oxidase): involved in, IEP PMID:26780217; involved in, IEP PMID:27106120; involved in, IEP PMID:19523068
- ADAMTS-1 (A disintegrin and metalloproteinase with thrombospondin motifs 1): involved in, IEP PMID:15898116; involved in, IEP PMID:28943345
- ADAMTS-L (A disintegrin and metalloproteinase with thrombospondin motifs like): involved in, IEP PMID:28943345; involved in, IEP PMID:15898116

instar larval or pupal development (biological process, GO:0002165)
- VPS4: involved in, IEP PMID:28973578

instar larval or pupal morphogenesis (biological process, GO:0048707)
- Atg1c: involved in, IEP PMID:36493962

juvenile hormone biosynthetic process (biological process, GO:0006718)
- CYP15C1 (Farnesoate epoxidase): involved in, IDA PMID:22412378
- JHAMT (Juvenile hormone acid O-methyltransferase): involved in, IDA PMID:14530389

lactose transport (biological process, GO:0015767)
- Tret1 (Facilitated trehalose transporter Tret1): NOT involved in, IDA PMID:20035867

macroautophagy (biological process, GO:0016236)
- Atg1c: involved in, IMP PMID:36493962

male sex determination (biological process, GO:0030238)
- Masc (C3H1-type domain-containing protein): involved in, IMP PMID:24828047

maltose transport (biological process, GO:0015768)
- Tret1: NOT involved in, IDA PMID:20035867

melanin biosynthetic process from tyrosine (biological process, GO:0006583)
- Q27451: involved in, TAS PMID:7644494
- Q27452: involved in, TAS PMID:7644494

metamorphosis (biological process, GO:0007552)
- VPS4: involved in, IEP PMID:28973578
- CYP15C1: involved in, IMP PMID:22412378
- ADAMTS-1: involved in, IEP PMID:28943345; involved in, IEP PMID:15898116
- ADAMTS-L: involved in, IEP PMID:28943345; involved in, IEP PMID:15898116

methylation (biological process, GO:0032259)
- JHAMT: involved in, IDA PMID:14530389

molting cycle process (biological process, GO:0022404)
- ADAMTS-1: involved in, IEP PMID:15898116
- ADAMTS-L: involved in, IEP PMID:15898116

monoatomic cation transmembrane transport (biological process, GO:0098655)
- Gr9: involved in, IDA PMID:36209821; involved in, IDA PMID:21709218

neuropeptide signaling pathway (biological process, GO:0007218)
- P09971 (PBAN-type neuropeptides): involved in, IMP PMID:8475067

nuclear-transcribed mRNA catabolic process, nonsense-mediated decay (biological process, GO:0000184)
- Pym (Partner of Y14 and mago): involved in, ISS

pheromone biosynthetic process (biological process, GO:0042811)
- desat1: involved in, IDA PMID:15173596

piRNA processing (biological process, GO:0034587)
- PNLDC1 (Pre-piRNA 3'-exonuclease trimmer): involved in, IDA PMID:26919431
- EXD1 (piRNA biogenesis protein EXD1): involved in, IMP PMID:26669262
- Siwi: involved in, IMP PMID:27693359
- H9JDT2: involved in, IMP PMID:26919431
- PAPI (Tudor and KH domain-containing protein homolog): involved in, IDA PMID:23970546; involved in, IMP PMID:26919431

piRNA-mediated gene silencing by mRNA destabilization (biological process, GO:0140991)
- Siwi: involved in, IMP PMID:24828047; involved in, IMP PMID:29474354
- ASH2 (BHLH domain-containing protein): involved in, IMP PMID:29474354
- Fem piRNA: involved in, IMP PMID:24828047

polysaccharide catabolic process (biological process, GO:0000272)
- CDA1 (Chitin deacetylase 1): involved in, IDA PMID:30755482
- CDA7 (Chitin deacetylase 7): involved in, IDA PMID:24473143
- CDA8 (Chitin deacetylase 8): involved in, IDA PMID:30755482

positive regulation of antifungal innate immune response (biological process, GO:1905036)
- BmMBP: involved in, IDA PMID:16982897

positive regulation of autophagosome assembly (biological process, GO:2000786)
- A5YRY8 (non-specific serine/threonine protein kinase): involved in, IGI with UniProtKB:H9J7K0 PMID:36493962

positive regulation of cell population proliferation (biological process, GO:0008284)
- Bras2 (Ras oncogene): involved in, IDA PMID:23781494

positive regulation of heart contraction (biological process, GO:0045823)
- crz (Pro-corazonin): involved in, ISS

positive regulation of macroautophagy (biological process, GO:0016239)
- A5YRY8: involved in, IMP PMID:36493962

protein O-linked glycosylation via N-acetylgalactosamine (biological process, GO:0016266)
- A0A8R1WG47 (Glycoprotein-N-acetylgalactosamine 3-beta-galactosyltransferase 1): involved in, IMP PMID:36990248

protein complex oligomerization (biological process, GO:0051259)
- VPS4: involved in, IDA PMID:23053938

protein homotetramerization (biological process, GO:0051289)
- 692975: involved in, ISS

protein processing (biological process, GO:0016485)
- PPAE (Phenoloxidase-activating enzyme): involved in, IDA PMID:10066809

pupation (biological process, GO:0035074)
- ADAMTS-1: involved in, IEP PMID:28943345; involved in, IEP PMID:15898116
- ADAMTS-L: involved in, IEP PMID:28943345; involved in, IEP PMID:15898116

pyridoxal 5'-phosphate biosynthetic process (biological process, GO:0042823)
- PNPO: involved in, IDA PMID:19523068

pyridoxine metabolic process (biological process, GO:0008614)
- PNPO: involved in, IDA PMID:19523068

regulation of alternative mRNA splicing, via spliceosome (biological process, GO:0000381)
- Masc: involved in, IMP PMID:24828047

regulation of innate immune response (biological process, GO:0045088)
- Q9NL89: involved in, IDA PMID:10671539

regulation of transcription by RNA polymerase II (biological process, GO:0006357)
- PNPO: involved in, IMP PMID:27106120

regulation of translational initiation (biological process, GO:0006446)
- eIF3-S9 (Eukaryotic translation initiation factor 3 subunit B): involved in, ISS

regulatory ncRNA-mediated gene silencing (biological process, GO:0031047)
- EXD1: involved in, IMP PMID:26669262

response to hormone (biological process, GO:0009725)
- PNPO: involved in, IEP PMID:26780217

secondary piRNA processing (biological process, GO:0140965)
- Siwi: involved in, IMP PMID:24828047
- AGO3 (Piwi-like protein Ago3): involved in, IMP PMID:24828047

sucrose transport (biological process, GO:0015770)
- Tret1: NOT involved in, IDA PMID:20035867

tetrahydrofolate interconversion (biological process, GO:0035999)
- 692975: involved in, IDA PMID:31298425

transcription by RNA polymerase II (biological process, GO:0006366)
- Tbp (TATA-box-binding protein): involved in, ISS

transcription by RNA polymerase III (biological process, GO:0006383)
- Tbp: involved in, ISS

trehalose transport (biological process, GO:0015771)
- Tret1: involved in, IDA PMID:20035867

ubiquitin-dependent protein catabolic process via the multivesicular body sorting pathway (biological process, GO:0043162)
- VPS4: involved in, ISS

(1->3)-beta-D-glucan binding (molecular function, GO:0001872)
- Q9NL89: enables, IDA PMID:10671539; enables, IDA PMID:3136171; enables, IDA PMID:19561300

3'-5' exonuclease activity (molecular function, GO:0008408)
- EXD1: NOT enables, IDA PMID:26669262

3'-5'-RNA exonuclease activity (molecular function, GO:0000175)
- PNLDC1: enables, IDA PMID:26919431

ATP binding (molecular function, GO:0005524)
- VPS4: enables, IDA PMID:23053938

ATP hydrolysis activity (molecular function, GO:0016887)
- VPS4: enables, EXP PMID:23053938
- A4 (Actin, cytoplasmic A4): enables, ISS
- CHD1 (ATP-dependent chromatin remodeler CHD1): enables, ISS
- P07836 (Actin, muscle-type A1): enables, ISS
- P04829 (Actin, cytoplasmic A3): enables, ISS
- P07837 (Actin, muscle-type A2): enables, ISS

ATP-dependent protein disaggregase activity (molecular function, GO:0140545)
- VPS4: enables, IDA PMID:23053938

ATP:ATP adenylyltransferase activity (molecular function, GO:0141192)
- GlyRS: enables, ISS

D-xylulose reductase activity (molecular function, GO:0046526)
- SDH (Sorbitol dehydrogenase): enables, ISS

FMN binding (molecular function, GO:0010181)
- PNPO: enables, ISS

GTP 3',8'-cyclase activity (molecular function, GO:0061798)
- MOCS1 (Molybdenum cofactor biosynthesis protein 1): enables, ISS

GTPase activity (molecular function, GO:0003924)
- P52273 (Tubulin alpha chain): enables, ISS
- tef2: enables, ISS

Hsp70 protein binding (molecular function, GO:0030544)
- Samui (BAG domain-containing protein Samui): enables, IDA PMID:11422373

Hsp90 protein binding (molecular function, GO:0051879)
- shu (Inactive peptidyl-prolyl cis-trans isomerase shutdown): enables, IPI with UniProtKB:Q9BLC5 PMID:22902560

L-iditol 2-dehydrogenase (NAD+) activity (molecular function, GO:0003939)
- SDH: enables, ISS

N-acetylgalactosaminide beta-1,3-galactosyltransferase activity (molecular function, GO:0016263)
- A0A8R1WG47: enables, IMP PMID:36990248

RNA binding (molecular function, GO:0003723)
- EXD1: enables, IDA PMID:26669262

RNA endonuclease activity (molecular function, GO:0004521)
- Siwi: enables, IMP PMID:27693359

RNA polymerase III general transcription initiation factor activity (molecular function, GO:0000995)
- Tbp: enables, ISS

acyl-CoA 11-(Z)-desaturase activity (molecular function, GO:0017105)
- desat1: enables, EXP PMID:15173596

beta-N-acetylhexosaminidase activity (molecular function, GO:0004563)
- P49010: enables, IDA PMID:7766021

chitin deacetylase activity (molecular function, GO:0004099)
- CDA1: enables, IDA PMID:30755482
- CDA7: enables, IDA PMID:24473143
- CDA8: enables, IDA PMID:30755482

cis-stilbene-oxide hydrolase activity (molecular function, GO:0033961)
- JHEH (Juvenile hormone epoxide hydrolase): enables, EXP PMID:15681225

copper ion binding (molecular function, GO:0005507)
- P82205 (Superoxide dismutase [Cu-Zn]): enables, IPI with copper cation PMID:20310068

cyclic pyranopterin monophosphate synthase activity (molecular function, GO:0061799)
- MOCS1: enables, ISS

diuretic hormone activity (molecular function, GO:0008613)
- dh45: enables, ISS
- dh41: enables, ISS

ecdysone oxidase activity (molecular function, GO:0047875)
- EO (Ecdysone oxidase): enables, EXP PMID:22215981

ecdysteroid 22-kinase activity (molecular function, GO:0106389)
- eck (CHK kinase-like domain-containing protein): enables, IDA PMID:16899460

ecdysteroid-phosphate phosphatase activity (molecular function, GO:0102531)
- EPP (Ecdysteroid-phosphate phosphatase): enables, IDA PMID:12721294; enables, IDA PMID:18937503

endopeptidase activity (molecular function, GO:0004175)
- PPAE: enables, IDA PMID:10066809
- Q2VG86 (CLIP domain-containing serine protease HP8): enables, IDA PMID:16399077; enables, IDA PMID:7737188

farnesoate epoxidase activity (molecular function, GO:0120512)
- CYP15C1: enables, EXP PMID:22412378

farnesoic acid O-methyltransferase activity (molecular function, GO:0019010)
- JHAMT: enables, IDA PMID:14530389

glycine hydroxymethyltransferase activity (molecular function, GO:0004372)
- 692975: enables, IDA PMID:31298425

glycine-tRNA ligase activity (molecular function, GO:0004820)
- GlyRS: enables, ISS

hormone binding (molecular function, GO:0042562)
- AR (Allatostatin-A receptor): enables, IDA PMID:11590150

identical protein binding (molecular function, GO:0042802)
- P82205: enables, IPI with UniProtKB:P82205 PMID:20310068

ionotropic taste receptor activity (molecular function, GO:0170021)
- Gr9: enables, TAS PMID:36209821

ligand-gated monoatomic cation channel activity (molecular function, GO:0099094)
- Gr9: enables, IDA (has input D-fructose) PMID:36209821; enables, IDA (has input D-fructose) PMID:21709218

mRNA base-pairing post-transcriptional repressor activity (molecular function, GO:1903231)
- Fem piRNA: enables, IMP (has input UniProtKB:A0A024FSH6; part of female sex determination) PMID:24828047

magnesium ion binding (molecular function, GO:0000287)
- Siwi: enables, IDA PMID:27693359

molecular_function (molecular function, GO:0003674)
- P82212: enables, ND
- P82210: enables, ND
- P82222: enables, ND
- crt: enables, ND
- Q1HPS0: enables, ND
- P82221: enables, ND
- EN03: enables, ND
- P82207: enables, ND
- Tpi: enables, ND
- tef2: enables, ND
- P82217: enables, ND
- Q1HPU0: enables, ND
- P82218: enables, ND
- RpS14: enables, ND
- P82202: enables, ND
- Q1HPL8: enables, ND
- Q1HPQ0: enables, ND
- P82206: enables, ND
- P82208: enables, ND
- P82219: enables, ND

molybdenum cofactor sulfurtransferase activity (molecular function, GO:0008265)
- mal: enables, ISS

myostimulatory hormone activity (molecular function, GO:0016084)
- P09971: enables, IMP PMID:8475067

neuropeptide binding (molecular function, GO:0042923)
- AR: enables, IDA PMID:11590150

neuropeptide hormone activity (molecular function, GO:0005184)
- crz: enables, ISS
- P09971: enables, IMP PMID:8475067

oxidoreductase activity, acting on paired donors, with incorporation or reduction of molecular oxygen, NAD(P)H as one donor, and incorporation of one atom of oxygen (molecular function, GO:0016709)
- CYP15C1: enables, IDA PMID:22412378

oxidoreductase activity, acting on paired donors, with oxidation of a pair of donors resulting in the reduction of molecular oxygen to two molecules of water (molecular function, GO:0016717)
- desat1: enables, IDA PMID:15173596

pattern recognition receptor activity (molecular function, GO:0038187)
- Q9NL89: enables, IDA PMID:10671539

peptidase activity (molecular function, GO:0008233)
- PPAE: enables, IDA PMID:4197815

peptidoglycan binding (molecular function, GO:0042834)
- Q9XTN0 (Peptidoglycan recognition protein): enables, ISS

piRNA binding (molecular function, GO:0034584)
- Siwi: enables, IDA PMID:27693359

polysaccharide immune receptor activity (molecular function, GO:0001873)
- Q9NL89: enables, IDA PMID:10671539; enables, IDA PMID:3136171; enables, IDA PMID:19561300

protein binding (molecular function, GO:0005515)
- PNLDC1: enables, IPI with UniProtKB:H9JD76 PMID:26919431
- Siwi: enables, IPI with UniProtKB:H9JD76 PMID:26919431; enables, IPI with UniProtKB:H9JD76 PMID:23970546
- Q1HQ70 (Transgelin): enables, IPI with UniProtKB:Q4U3C0 PMID:23216561
- 101739926 (Chitin-binding type-2 domain-containing protein): enables, IPI with UniProtKB:H9J9M0 (positively regulates chitin deacetylase activity) PMID:30755482
- Hsp83 (Heat shock protein 83): enables, IPI with UniProtKB:H9IWW7 PMID:22902560
- AGO3: enables, IPI with UniProtKB:H9JD76 PMID:23970546
- Q9BMQ7 (Peptidase S1 domain-containing protein): enables, IPI with UniProtKB:Q4U3C5 PMID:23216561
- CDA1: enables, IPI with UniProtKB:A0A8R2AIH9 (positively regulates chitin deacetylase activity) PMID:30755482
- btr175 (Cadherin domain-containing protein): enables, IPI with UniProtKB:P0A366 PMID:19740106
- A0A8R1XGR4 (Uncharacterized protein): enables, IPI with UniProtKB:O92435 PMID:23416298
- SP1 (Peptidase S1 domain-containing protein): enables, IPI with UniProtKB:Q4U3C0 PMID:23216561
- PAPI: enables, IPI with UniProtKB:H9JAQ7 PMID:26919431; enables, IPI with UniProtKB:A8D8P8 PMID:26919431; enables, IPI with UniProtKB:A8D8P8 PMID:23970546

protein dimerization activity (molecular function, GO:0046983)
- GlyRS: enables, ISS

protein homodimerization activity (molecular function, GO:0042803)
- PNPO: enables, IPI with UniProtKB:Q1PCB0 PMID:19523068
- EXD1: enables, IDA PMID:26669262
- EPP: enables, IPI with UniProtKB:Q7YTB0 PMID:18937503

protein serine/threonine kinase activity (molecular function, GO:0004674)
- A5YRY8: enables, IDA (has input UniProtKB:H9J7K0; part of positive regulation of autophagosome assembly) PMID:36493962

protein tyrosine kinase activity (molecular function, GO:0004713)
- tor (Tyrosine-protein kinase receptor torso): enables, EXP PMID:26928300

protein tyrosine phosphatase activity (molecular function, GO:0004725)
- EPP: enables, IDA PMID:18937503

pyridoxal kinase activity (molecular function, GO:0008478)
- Pdxk (Pyridoxal kinase): enables, EXP PMID:17707212; enables, EXP PMID:22079857

pyridoxal phosphate binding (molecular function, GO:0030170)
- 692975: enables, IC PMID:31298425
- PNPO: enables, ISS

pyridoxamine phosphate oxidase activity (molecular function, GO:0004733)
- PNPO: enables, IDA PMID:19523068

small RNA 2'-O-ribose methyltransferase activity (molecular function, GO:0090486)
- H9JDT2: enables, ISS

structural constituent of chitin-based cuticle (molecular function, GO:0005214)
- BmorCPFL3 (Putative cuticle protein): enables, RCA PMID:21761556
- BmorCPR98 (Putative cuticle protein): enables, RCA PMID:21761556
- BmorCPG28 (Putative cuticle protein): enables, RCA PMID:21761556
- GCP1 (Putative cuticle protein): enables, RCA PMID:21761556
- BmorCPR75 (Putative cuticle protein): enables, RCA PMID:21761556
- BmorCPG20 (Putative cuticle protein): enables, RCA PMID:21761556
- BmorCPR63 (Putative cuticle protein): enables, RCA PMID:21761556
- BmorCPR69 (Larval cuticle protein): enables, RCA PMID:21761556
- BmorCPH4 (Putative cuticle protein): enables, RCA PMID:21761556
- BmorCPG11 (Putative cuticle protein): enables, RCA PMID:21761556
- BmorCPR67 (Putative cuticle protein): enables, RCA PMID:21761556
- BmorCPR68 (Putative cuticle protein): enables, RCA PMID:21761556
- BmorCPR59 (Putative cuticle protein): enables, RCA PMID:21761556
- BmorCPR138 (Putative cuticle protein): enables, RCA PMID:21761556
- BmorCPG26 (Putative cuticle protein): enables, RCA PMID:21761556
- BmorCPT2 (DUF243 domain-containing protein): enables, RCA PMID:21761556
- BmorCPFL1 (Putative cuticle protein): enables, RCA PMID:21761556
- BmorCPH31 (Putative cuticle protein): enables, RCA PMID:21761556
- BmorCPR70 (Putative cuticle protein): enables, RCA PMID:21761556
- BmorCPR58 (Putative cuticle protein): enables, RCA PMID:21761556
- BmorCPT1 (DUF243 domain-containing protein): enables, RCA PMID:21761556
- BmorCPR12 (Putative cuticle protein): enables, RCA PMID:21761556
- BmorCPG13 (Putative cuticle protein): enables, RCA PMID:21761556
- BmorCPR97 (Putative cuticle protein): enables, RCA PMID:21761556
- BmorCPR99 (Putative cuticle protein): enables, RCA PMID:21761556
- BmorCPR41 (Putative cuticle protein): enables, RCA PMID:21761556
- BmorCPG27 (Putative cuticle protein): enables, RCA PMID:21761556
- BmorCPR76 (Putative cuticle protein): enables, RCA PMID:21761556
- BmorCPG12 (Putative cuticle protein): enables, RCA PMID:21761556
- BmorCPH28 (Putative cuticle protein): enables, RCA PMID:21761556
- BmorCPR15 (Putative cuticle protein): enables, RCA PMID:21761556
- BmorCPH2 (Putative cuticle protein): enables, RCA PMID:21761556
- BmorCPG4 (Putative cuticle protein): enables, RCA PMID:21761556
- BmorCPR127 (Putative cuticle protein): enables, RCA PMID:21761556
- BmorCPH21 (Putative cuticle protein): enables, RCA PMID:21761556

superoxide dismutase activity (molecular function, GO:0004784)
- P82205: enables, ISS

translation initiation factor activity (molecular function, GO:0003743)
- eIF3-S9: enables, ISS

trehalose transmembrane transporter activity (molecular function, GO:0015574)
- Tret1: enables, IDA PMID:20035867

tyrosinase activity (molecular function, GO:0004503)
- Q27451: enables, TAS PMID:7644494
- Q27452: enables, TAS PMID:7644494

zinc ion binding (molecular function, GO:0008270)
- RpS29: enables, ISS
- ADAMTS-1: enables, ISS
- CDA1: enables, IDA PMID:30755482
- ADAMTS-L: enables, ISS
- CDA8: enables, IDA PMID:30755482
- P82205: enables, IPI with zinc(2+) PMID:20310068

Golgi membrane (cellular component, GO:0000139)
- A0A8R1WG47: located in, IDA PMID:36990248

P granule (cellular component, GO:0043186)
- EXD1: located in, IDA PMID:26669262
- TDRD12 (Putative ATP-dependent RNA helicase TDRD12): located in, IDA PMID:24067652

PET complex (cellular component, GO:1990923)
- EXD1: part of, IDA PMID:26669262
- Siwi: part of, IDA PMID:26669262
- TDRD12: part of, IDA PMID:26669262

apicolateral plasma membrane (cellular component, GO:0016327)
- H9JBU5 (Protein snakeskin): located in, IDA PMID:22328496

cellular_component (cellular component, GO:0005575)
- P82212: is active in, ND
- P82210: is active in, ND
- P82222: is active in, ND
- crt: is active in, ND
- Q1HPS0: is active in, ND
- P82221: is active in, ND
- EN03: is active in, ND
- P82207: is active in, ND
- Tpi: is active in, ND
- tef2: is active in, ND
- P82217: is active in, ND
- Q1HPU0: is active in, ND
- P82218: is active in, ND
- RpS14: is active in, ND
- P82202: is active in, ND
- Q1HPL8: is active in, ND
- Q1HPQ0: is active in, ND
- P82206: is active in, ND
- P82208: is active in, ND
- P82219: is active in, ND

chitin-based extracellular matrix (cellular component, GO:0062129)
- BmorCPFL3: located in, RCA PMID:21761556
- BmorCPR98: located in, RCA PMID:21761556
- BmorCPG28: located in, RCA PMID:21761556
- GCP1: located in, RCA PMID:21761556
- BmorCPR75: located in, RCA PMID:21761556
- BmorCPG20: located in, RCA PMID:21761556
- BmorCPR63: located in, RCA PMID:21761556
- BmorCPR69: located in, RCA PMID:21761556
- BmorCPH4: located in, RCA PMID:21761556
- BmorCPG11: located in, RCA PMID:21761556
- BmorCPR67: located in, RCA PMID:21761556
- BmorCPR68: located in, RCA PMID:21761556
- BmorCPR59: located in, RCA PMID:21761556
- BmorCPR138: located in, RCA PMID:21761556
- BmorCPG26: located in, RCA PMID:21761556
- BmorCPT2: located in, RCA PMID:21761556
- BmorCPFL1: located in, RCA PMID:21761556
- BmorCPH31: located in, RCA PMID:21761556
- BmorCPR70: located in, RCA PMID:21761556
- BmorCPR58: located in, RCA PMID:21761556
- BmorCPT1: located in, RCA PMID:21761556
- BmorCPR12: located in, RCA PMID:21761556
- BmorCPG13: located in, RCA PMID:21761556
- BmorCPR97: located in, RCA PMID:21761556
- BmorCPR99: located in, RCA PMID:21761556
- BmorCPR41: located in, RCA PMID:21761556
- BmorCPG27: located in, RCA PMID:21761556
- BmorCPR76: located in, RCA PMID:21761556
- BmorCPG12: located in, RCA PMID:21761556
- BmorCPH28: located in, RCA PMID:21761556
- BmorCPR15: located in, RCA PMID:21761556
- BmorCPH2: located in, RCA PMID:21761556
- BmorCPG4: located in, RCA PMID:21761556
- BmorCPR127: located in, RCA PMID:21761556
- BmorCPH21: located in, RCA PMID:21761556

chromosome (cellular component, GO:0005694)
- CHD1: located in, ISS

cytoplasm (cellular component, GO:0005737)
- Q1HPK4 (Thymosin isoform 2): part of, IDA PMID:22383992
- GlyRS: located in, ISS
- VPS4: located in, IDA PMID:28973578
- EXD1: located in, EXP PMID:26669262
- RpS28: located in, ISS
- Siwi: located in, EXP PMID:25558067
- RpS29: located in, ISS
- AGO3: located in, EXP PMID:25558067
- H9JDT2: located in, ISS
- VG (Vitellogenin): located in, EXP PMID:15738639
- tef2: located in, ISS
- RpS21 (Small ribosomal subunit protein eS21): located in, ISS
- P82205: located in, ISS
- Q2VG86: located in, EXP PMID:26707571
- Bras2: part of, IDA PMID:23781494
- RpL5 (Large ribosomal subunit protein uL18): located in, ISS

cytoplasmic side of rough endoplasmic reticulum membrane (cellular component, GO:0098556)
- RpS28: located in, ISS

cytosolic small ribosomal subunit (cellular component, GO:0022627)
- RpS28: part of, ISS
- RpS29: part of, ISS

endoplasmic reticulum membrane (cellular component, GO:0005789)
- C0KYB6 (DDRGK domain-containing protein 1): located in, ISS
- JHEH: located in, EXP PMID:15681225

endosome membrane (cellular component, GO:0010008)
- VPS4: located in, ISS

eukaryotic translation initiation factor 3 complex (cellular component, GO:0005852)
- eIF3-S9: part of, ISS

exon-exon junction complex (cellular component, GO:0035145)
- Pym: part of, ISS

extracellular matrix (cellular component, GO:0031012)
- ADAMTS-1: is active in, ISS

extracellular region (cellular component, GO:0005576)
- P82003: located in, IDA PMID:10531308
- P09337 (Low molecular mass lipoprotein PBMHPC-21): located in, ISS
- Q27451: located in, TAS PMID:7644494
- Q9NL89: located in, IDA PMID:10671539; located in, ISS
- P09338 (Low molecular mass lipoprotein PBMHPC-23): located in, ISS
- P09334 (Low molecular mass lipoprotein PBMHP-6): located in, ISS
- LP4 (Low molecular mass lipoprotein 4): located in, EXP PMID:26078299
- LP3 (Low molecular mass lipoprotein 3): located in, EXP PMID:26078299; located in, EXP PMID:23613829
- CDA1: located in, IC PMID:30755482
- crz: located in, ISS
- P09335 (Low molecular mass lipoprotein PBMHP-12): located in, ISS
- CDA7: located in, IDA PMID:24473143
- Q27452: located in, TAS PMID:7644494
- P09336 (Low molecular mass lipoprotein PBMHPC-19): located in, ISS
- WNT-1 (Protein Wnt-1): located in, ISS
- CDA8: located in, IC PMID:30755482
- P09971: located in, IDA PMID:8475067
- Q2VG86: located in, EXP PMID:26707571; located in, EXP PMID:7737188; located in, EXP PMID:16399077
- dh45: located in, ISS
- dh41: located in, ISS
- Q008X1: located in, ISS

late endosome membrane (cellular component, GO:0031902)
- VPS4: located in, ISS

midbody (cellular component, GO:0030496)
- VPS4: located in, ISS

mitochondrial matrix (cellular component, GO:0005759)
- MOCS1: located in, ISS

mitochondrial outer membrane (cellular component, GO:0005741)
- PAPI: located in, IDA PMID:23970546

mitochondrion (cellular component, GO:0005739)
- GlyRS: located in, ISS
- PNLDC1: located in, IDA PMID:26919431

nucleus (cellular component, GO:0005634)
- Q1HPK4: part of, IDA PMID:22383992
- Tbp: located in, ISS
- PCNA (DNA sliding clamp PCNA): located in, ISS
- CHD1: located in, ISS
- Bras2: part of, IDA PMID:23781494
- RpL5: located in, ISS

plasma membrane (cellular component, GO:0005886)
- Tret1: located in, IDA PMID:20035867
- Gr9: is active in, IDA PMID:36209821; is active in, IDA PMID:21709218

ribosome (cellular component, GO:0005840)
- RpS28: part of, ISS
- RpS29: part of, ISS

rough endoplasmic reticulum (cellular component, GO:0005791)
- RpS28: located in, ISS
- RpS29: located in, ISS
- RpS21: located in, ISS

transcription factor TFIID complex (cellular component, GO:0005669)
- Tbp: part of, ISS

vacuolar membrane (cellular component, GO:0005774)
- VPS4: located in, ISS
